nuclear type mitochondrial complex I deficiency 31
Danio rerio, Alliance of Genome Resources disease annotations

A nuclear type mitochondrial complex I deficiency that has material basis in homozygous or compound heterozygous mutation in the TIMMDC1 gene on chromosome 3q13.33.

Identifier: DOID:0112071
Synonyms: MC1DN31; TIMMDC1-RELATED CONDITION
Parent terms: is a autosomal recessive disease; is a nuclear type mitochondrial complex I deficiency
Evidence codes: IEA electronic annotation

Associated genes (1):
- timmdc1 (translocase of inner mitochondrial membrane domain containing 1): implicated via orthology, IEA based on TIMMDC1 (Hsa)
